GO term: anterior lateral line neuromast hair cell development
Species: Danio rerio
Database: Gene Ontology annotations
Description: The process whose specific outcome is the progression of an anterior lateral line neuromast hair cell over time, from its formation to the mature structure. A neuromast hair cell is a hair cell that acts as a sensory receptor of the neuromast; it is morphologically polarized as a result of the relative position of the single kinocilium and the clusters of stereocilia on its apical surface. Cell development does not include the steps involved in committing a cell to a specific fate.
Identifier: GO:0035676
Parent terms: is a neuromast hair cell development; part of anterior lateral line neuromast hair cell differentiation
Aspect: biological process
Evidence codes: IMP mutant phenotype

Genes annotated directly (2):
- lrp5 (low density lipoprotein receptor-related protein 5): acts upstream of or within, IMP PMID:28677207
- s1pr2 (sphingosine-1-phosphate receptor 2): acts upstream of or within, IMP PMID:24176858
